# podocyte differentiation

Organism: Homo sapiens
Source: Harmonizome dataset GO Biological Process Annotations 2023
Set type: biological process
Association: gene-biological process associations from curated gene annotations
Measurement: association by literature curation

The process in which a relatively unspecialized cell acquires specialized features of a glomerular visceral epithelial cell. A glomerular visceral epithelial cell is a specialized epithelial cell that contains feet that interdigitate with the feet of other glomerular epithelial cells. (Gene Ontology, GO_0072112)

Genes (12):
BASP1, CD24, IQGAP1, JAG1, KLF15, MAGI2, MYO1E, NPHS1, PODXL, PROM1, PTPRO, WT1

Link: http://amigo.geneontology.org/amigo/term/GO_0072112
